Organism: Homo sapiens
Source: Harmonizome dataset GO Molecular Function Annotations 2015
Set type: molecular function

Genes (9):
- ABCG1 (ATP binding cassette subfamily G member 1)
- SLC7A8 (solute carrier family 7 member 8)
- SLC22A5 (solute carrier family 22 member 5)
- SLC17A3 (solute carrier family 17 member 3)
- LRP6 (LDL receptor related protein 6)
- LRP5 (LDL receptor related protein 5)
- SLC22A3 (solute carrier family 22 member 3)
- SLC75A1 (solute carrier family 75 member 1)
- SLC15A2 (solute carrier family 15 member 2)

Set: toxin transporter activity
Enables the directed movement of a toxin into, out of or within a cell, or between cells. A toxin is a poisonous compound (typically a protein) that is produced by cells or organisms and that can cause disease when introduced into the body or tissues of an organism. (Gene Ontology, GO_0019534)
Link: http://amigo.geneontology.org/amigo/term/GO:0019534
